NCIH1975_LUNG
Homo sapiens, Harmonizome dataset CCLE Cell Line Proteomics

Lung Adenocarcinoma cell line (Cancer Cell Line Encyclopedia)

Link: https://depmap.org/portal/cell_line/NCIH1975_LUNG
Set type: cell line
Association: gene-cell line associations by differential expression of genes across cell lines
Measurement: protein expression by mass spectrometry

Genes (320):
NACC2, FAIM, TDP2, ETV6, MAP2K6, TMEM164, HBG1, ITIH3, DHRS11, SNCA, CYP4F12, STX7, PCBP2, THEM4, MCEE, PBX2P1, PCDHGC3, CPSF4, MEGF8, MZT2A, MFAP3, CCNT2, AMACR, SPOUT1, PSMG3,
CT45A5, GTF2H5, GMEB1, FABP7, CEP89, PAPOLA, ABHD13, ZNHIT3, NAGA, PDE4DIP, NTPCR, FKBP14, DUSP12, CCDC106, FERMT3, ABCB7, PHLDA1, UBE2D4, TRIM9, NIPBL, SLIT1, RPS16, YES1, ZNF740, TSSC4,
SHARPIN, TBC1D1, TBC1D22B, XPO5, MED29, UMPS, KLF3, NUCLEOLIN, NRG1, FBXL19, XPO7, NEBL, TMEM68, MPHOSPH6, ERCC8, INTS13, NUDT2, SNX1, AMIGO2, TNFRSF10B, EXOSC5, CDC26, FHIT, NOL4, AMOTL1,
RMDN2, HSD17B10, MCRIP2, E2F3, KATNB1, FOXK1, PGM5, GTF2H4, CERS6, HDHD3, PLCD3, PDIA4, FAM219A, SLTM, TTC27, SSBP3, ETFDH, GPKOW, KAT7, FDX2, MMAA, LRIG3, PLXNB2, RBM28, ITPA,
DPYSL4, BCORL1, TPM3, ALPL, NOL10, HLA-DRB1, GPATCH11, KIAA0319L, TMEM102, RPL22L1, STMN4, CDT1, TUBA1B, ECSIT, PGS1, DTX2, METTL15, MTCH2, EXOSC10, DNLZ, NCOA1, NDUFS2, FAT3, EDC3, DNAJC14,
YAP1, CLTC, S100A14, PTPRJ, CYB561A3, ADCY6, ZFHX3, NLRP2, RAP2C, ORC1, RNGTT, RABGGTB, NDUFC1, KTI12, TRAF6, PARD3B, IL13RA1, ZNF217, SPC25, POLL, CYP2S1, LGALS9, FOXP1, ATP6AP1, PTPRC,
SIGIRR, RAB5A, DEK, RIPK1, NIPAL1, SET, RBM42, S100A4, CLSTN3, SNW1, PRIM2, ALDH4A1, RILP, MRPL9, PPP2R5D, SCARB1, EME1, TSPYL5, HNRNPH2, ANKRD13A, TSPAN3, PSPC1, SLC7A6, POTEF, DPYSL3,
BTBD1, EIF2AK2, TBC1D7, TOPORS, JUND, BRK1, OIP5, ST14, C1orf174, SOD3, HOOK3, CHKA, CHAMP1, CBX3, GSK3B, ID1, TRIOBP, HUWE1, HPS4, NDUFA5, CRIM1, SNX3, KYAT1, CRACD, PIK3C2A,
SYNRG, VIL1, PHF10, CCDC124, LZTS3, ARAF, PHF8, HGSNAT, STXBP1, RSAD1, TXNL4A, NECTIN3, SOX4, SRP72, PACSIN1, UNG, BANP, RESF1, IRAK1, DCTN2, SCRN1, MACF1, NDEL1, MRPS17, PMM1,
RANGRF, PIGH, AK5, IDH3A, BCL2L2, VAMP2, SLC3A2, COPS5, SNX25, SMPDL3B, RGS19, DERL2, CEACAM6, QPRT, SLC1A3, YDJC, PAX9, KRT6A, ZNF3, BLOC1S1, EEF2, AIRIM, SFMBT1, GSTZ1, SLC15A4,
SGSM3, HCFC2, MSH2, ATG2B, PPP1R11, BST2, ACSF2, INTS9, DUSP11, ORC2, CIC, GSTO1, RAB10, TRMT5, MRPL50, RAB30, SPECC1, ARFGAP3, GPR108, NENF, TMCO6, EAPP, FTSJ3, CFL2, MED19,
RAB3IL1, PON3, AUP1, GNPAT, CLK2, MVK, JAG2, GABPB1, DLG5, TMEM131L, HELLS, UGCG, HNRNPC, LSM6, COMMD8, SCN11A, SKP2, CYP51A1, BTF3, KRT6B, GATD3, MAP9, ARL3, WDR45, UIMC1,
RNASEH2A, CCDC43, SYVN1, PPT1, ISCA2, CBX8, WASHC2C, KLC2, STAU1, TTC39B, CKAP4, ESRRA, LMNA, GOLGB1, NT5E, COTL1, NAPA, AQP3, SETDB2, PNMA2
